RBPJ (recombination signal binding protein for immunoglobulin kappa J region)
Homo sapiens, DoRothEA

Confidence scale: A (highest, curated) to E (lowest, predicted from motifs or co-expression)

Confidence C, negative mode of regulation (1):
- PTEN (phosphatase and tensin homolog)

Confidence C, positive mode of regulation (60):
- HEY2 (hes related family bHLH transcription factor with YRPW motif 2)
- TCF4 (transcription factor 4)
- THADA (THADA armadillo repeat containing)
- TNIP1 (TNFAIP3 interacting protein 1)
- NUMB (NUMB endocytic adaptor protein)
- LYST (lysosomal trafficking regulator)
- MARCHF1 (membrane associated ring-CH-type finger 1)
- WIPF1 (WAS/WASL interacting protein family member 1)
- ASAP1 (ArfGAP with SH3 domain, ankyrin repeat and PH domain 1)
- PLEC (plectin)
- CBLB (Cbl proto-oncogene B)
- HES5 (hes family bHLH transcription factor 5)
- SIPA1L1 (signal induced proliferation associated 1 like 1)
- CEP85L (centrosomal protein 85L)
- GPATCH2L (G-patch domain containing 2 like)
- PIP4K2A (phosphatidylinositol-5-phosphate 4-kinase type 2 alpha)
- MKNK2 (MAPK interacting serine/threonine kinase 2)
- AMPD3 (adenosine monophosphate deaminase 3)
- GAS7 (growth arrest specific 7)
- GPCPD1 (glycerophosphocholine phosphodiesterase 1)
- ARHGEF3 (Rho guanine nucleotide exchange factor 3)
- NSMCE2 (NSE2 SUMO ligase component of SMC5/6 complex)
- RFX3 (regulatory factor X3)
- FAM167A (family with sequence similarity 167 member A)
- HEY1 (hes related family bHLH transcription factor with YRPW motif 1)
- LIMS1 (LIM zinc finger domain containing 1)
- PMAIP1 (phorbol-12-myristate-13-acetate-induced protein 1)
- IRF8 (interferon regulatory factor 8)
- GNA12 (G protein subunit alpha 12)
- CASP8 (caspase 8)
- NFKB1 (nuclear factor kappa B subunit 1)
- PAG1 (phosphoprotein membrane anchor with glycosphingolipid microdomains 1)
- INPP4A (inositol polyphosphate-4-phosphatase type I A)
- HEYL (hes related family bHLH transcription factor with YRPW motif like)
- LPP (LIM domain containing preferred translocation partner in lipoma)
- PIK3AP1 (phosphoinositide-3-kinase adaptor protein 1)
- FNDC3B (fibronectin type III domain containing 3B)
- HES1 (hes family bHLH transcription factor 1)
- IL16 (interleukin 16)
- SEMA4D (semaphorin 4D)
- ZBTB38 (zinc finger and BTB domain containing 38)
- FOXP1 (forkhead box P1)
- GSN (gelsolin)
- SNX25 (sorting nexin 25)
- SLC12A8 (solute carrier family 12 member 8)
- FCHSD2 (FCH and double SH3 domains 2)
- PEX5L (peroxisomal biogenesis factor 5 like)
- FMNL2 (formin like 2)
- CR2 (complement C3d receptor 2)
- ANKRD44 (ankyrin repeat domain 44)
- CXCR4 (C-X-C motif chemokine receptor 4)
- NIN (ninein)
- BCAT1 (branched chain amino acid transaminase 1)
- SH3KBP1 (SH3 domain containing kinase binding protein 1)
- FCER2 (Fc epsilon receptor II)
- RUNX1 (RUNX family transcription factor 1)
- DPYSL2 (dihydropyrimidinase like 2)
- WWTR1 (WW domain containing transcription regulator 1)
- CDK17 (cyclin dependent kinase 17)
- IFNGR1 (interferon gamma receptor 1)
